# TBC1D10B

Organism: Homo sapiens
Source: miEAA, NPInter mature

microRNAs (43):
hsa-miR-122-3p hsa-miR-1321 hsa-miR-135a-3p hsa-miR-149-3p hsa-miR-151b hsa-miR-188-3p hsa-miR-1909-3p hsa-miR-1912-3p hsa-miR-1914-3p hsa-miR-214-3p hsa-miR-2861 hsa-miR-3115 hsa-miR-3116 hsa-miR-3138 hsa-miR-3154 hsa-miR-3156-5p hsa-miR-3175 hsa-miR-3190-5p hsa-miR-3192-5p hsa-miR-3202 hsa-miR-324-3p hsa-miR-331-3p hsa-miR-363-3p hsa-miR-378b hsa-miR-422a
hsa-miR-423-3p hsa-miR-4267 hsa-miR-4270 hsa-miR-4299 hsa-miR-4300 hsa-miR-4324 hsa-miR-488-3p hsa-miR-548m hsa-miR-608 hsa-miR-624-3p hsa-miR-628-3p hsa-miR-671-3p hsa-miR-7-2-3p hsa-miR-761 hsa-miR-765 hsa-miR-920 hsa-miR-93-3p hsa-miR-939-5p
